DSTN
Homo sapiens, miEAA, miRTarBase mature

microRNAs (29):
hsa-miR-4753-3p hsa-miR-23c hsa-miR-412-3p hsa-miR-5571-5p hsa-miR-2054 hsa-miR-8077 hsa-miR-130a-5p hsa-miR-6837-3p hsa-miR-7162-3p hsa-miR-6754-3p hsa-miR-484 hsa-miR-377-5p hsa-miR-892c-3p hsa-miR-6086 hsa-miR-4717-3p hsa-miR-4676-3p hsa-miR-4728-3p hsa-miR-942-3p hsa-miR-1236-3p hsa-miR-4693-5p hsa-miR-23a-3p hsa-miR-6515-3p hsa-miR-4663 hsa-miR-452-5p hsa-miR-6809-3p
hsa-miR-7160-5p hsa-miR-23b-3p hsa-miR-655-5p hsa-miR-380-3p
